Organism: Homo sapiens
Source: UniBind robust binding sites (part 2 of 2)
Method: ChIP-seq peaks with a well-placed motif match, within 1000 bases of a transcription start site; from most of the collection's experiments

Genes with a site, most supported first, continued:
MED31 C17orf100 GABARAP ENSG00000279641 PLSCR3 TMEM102 ZBTB4 ENSG00000181222 CD68 DNAH2 ALOXE3 MIR4521 ENSG00000271002 LOC124903916 MYH10 AC005695.3 AC087501.2 USP43 AC118755.2 DNAH9 RNU11-2P AC005244.2 AC005703.2 ENSG00000251537 AC005324.5
SRP68P1 ENSG00000272815 FAM106C COPS3 RPL13P12 AC020558.2 RAI1-AS1 SREBF1 GID4 ATPAF2 SMCR8 TOP3A SLC5A10 ALDH3A2 LINC03146 KSR1 LYRM9 ENSG00000266202 ENSG00000288923 PYY2 SPAG5 ENSG00000227543 RPL23A SNORD42B TLCD1
AC010761.6 FAM222B LOC101927018 AC024619.2 ENSG00000263370 TMIGD1 CPD GOSR1 NF1 MIR4733HG MIR4733 MIR365BHG ENSG00000264458 H2BN1 AC024614.2 ENSG00000264174 RFFL PEX12 AP2B1 ZNHIT3 ENSG00000275613 AC006449.1 FBXO47 PLXDC1 RPL19
TCAP WIPF2 RARA ENSG00000287644 KRTAP4-5 RNA5SP442 P3H4 FKBP10 ATP6V0A1 HSD17B1-AS1 RNU6-287P VAT1 BRCA1 NBR2 NBR1 ENSG00000267002 ENSG00000267340 ENSG00000279602 LINC00910 ENSG00000288909 MPP2 TMUB2 ASB16-AS1 FZD2 AC015936.2
HEXIM2-AS2 SP2 ENSG00000264920 AC018521.4 ENSG00000289599 LOC124904151 HOXB2 HOXB-AS1 ENSG00000244649 ENSG00000250282 MRPL27 EME1 ENSG00000253102 ANKRD40 AC005920.4 HLF ENSG00000263096 MSI2 CUEDC1 VEZF1 MKS1 LPO LOC105371841 ENSG00000285897 SEPTIN4-AS1
LOC124904154 ENSG00000290039 ENSG00000278863 DHX40 CLTC AC091271.1 RNU6-450P TUBD1 RPS6KB1 LOC100996660 AC025048.7 SCARNA20 ENSG00000267678 BRIP1 ENSG00000270324 MAP3K3 ENSG00000289587 HELZ ENSG00000266473 AC007448.5 KPNA2 ABCA5 ENSG00000278972 MAP2K6 ENSG00000267653
KCNJ16 SOX9-AS1 RNA5SP448 GPRC5C FDXR ERLN H3-3B MIR4738 AC087289.5 UBALD2 RNU6-24P PRPSAP1 CYGB AC015802.3 AC015802.5 LOC105371899 ENSG00000280122 AC111182.2 SEPTIN9 ENSG00000267737 USP36 TIMP2 CEP295NL AC100788.1 C1QTNF1-AS1
LINC01979 RPTOR ENSG00000289764 ENSG00000280351 AC132872.1 LINC01970 FOXK2 AP001178.3 ENSG00000266575 ENSG00000286975 TGIF1 ENSG00000262001 AP002478.2 AKAIN1 ENSG00000285575 PTPRM ENSG00000266149 NDUFV2-AS1 AP006219.2 GNAL AP005137.2 AP005131.4 AP005131.2 AP005242.3 AC106037.3
ABHD3 AC027449.1 CABLES1 RNU6-435P AC007922.3 KCTD1 AQP4-AS1 PCAT18 CDH2-AS1 AC090365.1 AC090506.1 TTR DSG2-AS1 LRRC37A7P ENSG00000289064 RNF125 ENSG00000263917 RNA5SP453 LOC112268208 AC015967.1 ZNF24 ELP2 SLC39A6 ENSG00000288917 FHOD3
LOC101927857 LINC01902 AC087683.2 SYT4 ENSG00000280365 ENSG00000267101 ENSG00000267097 EPG5 ST8SIA5-DT KATNAL2 AC016866.2 LIPG MBD1 MAPK4 ME2 LINC01919 MBD2 WDR7-OT1 ST8SIA3 NEDD4L MIR122HG ZNF532 AC016229.1 PMAIP1 AC064801.1
ENSG00000279236 SERPINB8 LOC105372165 LINC01924 CDH7 ENSG00000279221 LINC01909 ENSG00000266304 AC091646.1 CBLN2 LOC124904358 CYB5A AC015819.2 LOC107985177 ZNF516 ZNF516-DT ENSG00000266256 ZNF236 CTDP1 CTDP1-DT AC068473.5 TPGS1 ENSG00000266933 AC005391.1 MIDN
CIRBP DAZAP1 SPPL2B LSM7 ZNF555 TLE2 FZR1 RAX2 EEF2 PIAS4 HDGFL2 AC011498.1 ENSG00000290068 CLPP AC011491.3 TRIP10 GPR108 XAB2 PET100 ENSG00000268400 EVI5L MAP2K7 AC010336.1 ZNF317 ZNF561
ZNF561-AS1 OLFM2 ENSG00000167807 FDX2 TMED1 C19orf38 CARM1 LDLR ENSG00000267174 SWSAP1 ECSIT ZNF844 ZNF563 ZNF709 ENSG00000269755 ZNF791 ZNF490 DHPS ENSG00000285589 FBXW9 ZSWIM4 ENSG00000267582 PALM3 LOC124904642 ASF1B
ADGRL1-AS1 NDUFB7 BRD4 ENSG00000267594 CLEC4OP ENSG00000288618 AP1M1 AC020911.3 C19orf44 CALR3 NWD1 OCEL1 AC010463.3 MAP1S MPV17L2 LSM4 ELL SUGP2 ZNF14 ZNF486 ZNF737 ENSG00000268560 ZNF430 ZNF708 ZNF493
ZNF43 ZNF675 LINC00662 LINC02987 AC005616.1 LINC00906 UQCRFS1 UQCRFS1-DT POP4 ENSG00000266910 ENSG00000267692 TSHZ3 ENSG00000267662 LINC01782 AC008738.2 ZNF302 SCGB2B2 ENSG00000279329 LSR FFAR3 FFAR2 ENSG00000267786 ENSG00000280023 ZNF146 ZNF565
LINC00665 ZNF585A ZNF585B ZNF793 ZNF793-AS1 MAP4K1-AS1 ACTN4 LGALS4 AC104534.1 HNRNPL SARS2 MRPS12 PAK4 SUPT5H DYRK1B ENSG00000187534 SERTAD3 SERTAD3-AS1 NUMBL RAB4B ENSG00000171570 EGLN2 DMAC2 RPS19 MIR6797
AC011497.1 CEACAM1 ZNF576 IRGQ SRRM5 ZNF155 ZNF223 ZNF234 ENSG00000289428 ENSG00000267188 ZNF229 GEMIN7 TRAPPC6A BLOC1S3 PPP1R13L FOSB OPA3 IGFL2 BBC3 LOC124904731 CCDC9 AC008532.1 NOP53 TPRX1 PLA2G4C
SYNGR4 SULT2B1 PPFIA3 RPS11 PRRG2 NOSIP FUZ PTOV1 PTOV1-AS1 TBC1D17 AKT1S1 IL4I1 ZNF613 ENSG00000238150 PRPF31 TFPT CNOT3 LENG9 PPP1R12C AC010327.8 PTPRH HSPBP1 SSC5D ZNF579 ZNF784
ZNF787 ZSCAN5A ZSCAN5A-AS1 AC006116.9 ZNF542P ZNF667 ZIM2-AS1 PEG3 ZNF805 ZNF17 ZNF772 ENSG00000268163 ENSG00000268266 ZNF552 ZNF329 ZNF132 ENSG00000269473 RNU6-1337P ZBTB45 MYT1L ENSG00000289941 ENSG00000290112 ENSG00000288786 EIPR1 TRAPPC12
ENSG00000229550 LOC112268411 RSAD2 AC092617.1 LOC105373418 AC104794.2 AC099344.2 LOC105373429 LOC100506474 NBAS GACAT3 SMC6 ENSG00000223734 RNA5SP86 AC018742.1 ENSG00000234207 ENSG00000228999 LINC01884 ENSG00000235497 ENSG00000224361 UBXN2A FKBP1B ENSG00000232963 AC013267.2 ASXL2
ENSG00000286707 TMEM214 PREB AC104695.3 AC074011.1 PPP1CB LOC100505774 TRMT61B SNORD53B CLIP4 XDH AL133245.1 RASGRP3 SULT6B1 CEBPZOS ENSG00000290100 CDC42EP3 ENSG00000232518 SRSF7 GEMIN6 MAP4K3 ENSG00000227028 LINC01913 LINC01819 ZFP36L2
LINC01126 AC010883.1 PPM1B ENSG00000273106 ENSG00000285542 SLC3A1 SIX3 SIX3-AS1 AC009236.1 SRBD1 ENSG00000228481 RPL36AP14 RHOQ ATP6V1E2 EPCAM ENSG00000234690 NRXN1 AC007682.1 AC139712.3 LOC124900528 RNU6-997P AC008280.3 ACYP2 AC092839.2 SPTBN1
ENSG00000289627 EML6 RTN4 RPS27A CLHC1 PRORSD1P CFAP36 PPP4R3B-DT SANBR XPO1 LOC100422418 RNU6-1145P RPL37P13 MDH1 WDPCP VPS54 ENSG00000288932 ENSG00000226756 ACTR2 ENSG00000273763 LOC105374780 ENSG00000226819 MEIS1 ENSG00000232046 LINC01797
AC007403.1 PPP3R1 PPP3R1-AS1 CNRIP1 APLF FBXO48 BMP10 ENSG00000229948 AAK1 MXD1 RAB11FIP5 AC010913.1 PRADC1 CCT7 LOC105374802 ALMS1P1 STAMBP TET3 RTKN TTC31 CCDC142 MRPL19 AC068616.1 LRRTM4 SUCLG1
ENSG00000289076 DNAH6 RETSAT ELMOD3 AC062037.3 PARTICL VAMP8 USP39 ST3GAL5 ENSG00000232504 POLR1A PTCD3 RNU2-63P LOC105374852 IGKV5-2 TMEM127 NEURL3 LOC105373496 FER1L5 AC092675.1 UNC50 MGAT4A CRACDL MITD1 MRPL30
LINC01849 NPAS2 ENSG00000289077 AC092168.2 RPL31 LINC01870 MAP4K4 ENSG00000256637 FHL2 ENSG00000235522 AC108868.1 AC005040.2 AC096669.1 GCC2 ACOXL AC017002.6 ZC3H6 CHCHD5 SLC20A1 ENSG00000237753 PAX8 ENSG00000234997 AC104653.2 LINC01191 INSIG2
ENSG00000226856 TMEM37 SCTR-AS1 EPB41L5 RALB AC073257.1 TFCP2L1 RNU4ATAC ENSG00000265451 AC010976.1 PLEKHB2 SMPD4BP MZT2A NCKAP5-AS2 NCKAP5 ENSG00000228098 RAB3GAP1 ZRANB3 HNMT LRP1B ENSG00000231079 ARL6IP6 PRPF40A KCNJ3 AC061961.1
GPD2 ENSG00000283436 AC096589.1 ERMN PSMD14-DT AC008063.2 KCNH7 AC019197.1 SCN3A TTC21B MIR4774 NOSTRIN DHRS9 BBS5 ENSG00000251569 KLHL41 MYO3B GAD1 ENSG00000232788 AC010894.3 HOXD11 ENSG00000226363 MIR1246 NFE2L2 CHROMR
AC010680.4 CCDC141 SESTD1 ZNF385B CWC22 UBE2E3 DUSP19 ENSG00000227227 COL5A2 ASNSD1 ASDURF ENSG00000286165 PMS1 ORMDL1 HECW2 CCDC150 ENSG00000230482 AC020718.1 AC004464.1 SPATS2L KCTD18 ENSG00000244301 CLK1 CASP8 MPP4
ENSG00000289026 KIAA2012 SNORD70B CARF WDR12 NBEAL1 RNU6-474P ENSG00000225216 AC007679.1 AC007383.3 ENSG00000223725 RNU6-360P CRYGA HSPA8P6 UNC80 RNA5SP119 AC093865.1 IKZF2 AC079610.1 MREG SMARCAL1 ENSG00000235042 GPBAR1 USP37 CNOT9
STK16 GLB1L DNPEP SPEG AC009955.2 AC093843.1 FARSB AC013448.1 CUL3 NYAP2 ENSG00000289265 EFHD1 KCNJ13 RNU6-107P UGT1A4 ENSG00000279218 AGAP1-IT1 ACKR3 LRRFIP1 UBE2F UBE2F-SCLY BOK LOC105373974 THAP4 CSNK2A1
PSMF1 NSFL1C SNRPB CDC25B ENSG00000274949 ENSG00000252096 SLC23A2 AL121890.5 LOC105372524 SNAP25 SNAP25-AS1 ENSG00000289505 MKKS SLX4IP JAG1 BTBD3-AS1 BFSP1 DSTN BANF2 SNORD17 SEC23B SLC24A3-AS1 LOC124904880 AL049648.1 AL121759.2
NKX2-2 ENSG00000289431 ENSG00000278410 AL109807.1 LOC105372564 LINC00261 ENSG00000279164 LINC01431 CST9 ID1 ENSG00000289875 XKR7 AL031658.2 MIR1825 CBFA2T2 AL031668.1 MAP1LC3A NCOA6 ENSG00000225336 EDEM2 ENSG00000235214 EIF6 SPAG4 RNU4-40P RPN2
GHRH BLCAP LINC01370 AL009050.1 CHD6 HNF4A R3HDML-AS1 AL118522.1 PI3 ELMO2 EYA2 SULF2 ENSG00000234967 ENSG00000237423 ARFGEF2 AL161937.1 LINC01275 LINC01270 ATP9A ENSG00000232465 BCAS1 PFDN4 MC3R AURKA CSTF1
AL121917.2 ENSG00000225806 AL035250.2 PPP1R3D FAM217B CDH26 LOC105372725 SLC2A4RG ENSG00000235609 LINC02920 AP001172.2 TMPRSS15 AL109763.1 AP000477.1 AP000470.1 MIR155 ENSG00000231236 ENSG00000232855 LTN1 MAP3K7CL AF124730.1 ENSG00000156273 AP000240.1 KRTAP13-5P ENSG00000236612
KRTAP21-3 ENSG00000230323 MIS18A ENSG00000238220 EPCIP IFNAR1 ENSG00000289238 DONSON ITSN1 CRYZL1 LINC00160 RNU6-992P CBR3 CBR3-AS1 CLDN14-AS1 ENSG00000289221 HLCS HLCS-AS1 DYRK1A KCNJ6 DSCR4 DSCR8 ETS2 ENSG00000205622 B3GALT5
AF064860.1 LOC124900473 ABCG1 RNA5SP492 LINC01671 AP001628.2 PKNOX1 TMEM97P1 ENSG00000289546 LOC124905040 S100B PRMT2 ENSG00000253481 ADA2 CECR2 MIR648 DGCR2 COMT ARVCF AC007731.3 PPIL2 ENSG00000289564 MAPK1 ENSG00000227710 IGLVV-58
IGLV6-57 IGLV9-49 AC244250.1 ENSG00000253822 IGLV3-21 ENSG00000275772 RSPH14 BCR BCRP8 SLC2A11 AP000350.5 SGSM1 AL008721.2 LINC02559 Z99774.1 MIATNB ENSG00000275942 ENSG00000276991 AL121885.3 XBP1 Z93930.2 THOC5 MTMR3 LIF LIF-AS2
TBC1D10A PES1 RNF185 MIR3928 DRG1 EIF4ENIF1 AL096701.4 ENSG00000227813 YWHAH-AS1 LOC339666 IGLCOR22-2 BPIFC LARGE1 LINC01643 TOM1 AL008635.1 ENSG00000288777 RBFOX2 APOL3 MYH9 FOXRED2 ENSG00000226233 LOC100506271 CARD10 GGA1
TRIOBP ANKRD54 MIR658 MIR4534 SLC16A8 MAFF CSNK1E JOSD1 DNAL4 CBX6 SNORD43 TNRC6B ENSG00000261202 ADSL ENSG00000284431 ZC3H7B RNU6-495P TOB2 ENSG00000289841 POLR3H SREBF2 WBP2NL SMDT1 POLDIP3 Z93241.1
RNU12 AL031595.3 PARVG SIRAL2 ENSG00000182257 AL121672.3 FP325332.1 TBC1D22A TRCR1 TBC1D22A-AS1 ENSG00000226954 BX539320.1 AL034546.1 MOV10L1 PANX2 MIOX NCAPH2 LMF2 ENSG00000224318 IL5RA ENSG00000275981 LOC124906209 MIR4790 AC023481.1 LMCD1
ENSG00000227110 SRGAP3 SRGAP3-AS4 SETD5 IL17RE LINC00852 GHRL TIMP4 TSEN2 MKRN2OS MKRN2 RAF1 ENSG00000290072 ENSG00000228242 ENSG00000290044 CCDC174 AC090957.1 FGD5-AS1 BTD ANKRD28 TBC1D5 LOC105376975 SATB1 KAT2B ENSG00000231304
ZNF385D-AS2 NGLY1 OXSM ENSG00000230807 ZCWPW2 OSBPL10-AS1 OSBPL10 ZNF860 GLB1 TMPPE VILL ENTPD3 ENSG00000223797 ENSG00000289169 ENSG00000252409 ABHD5 ENSG00000277509 ENSG00000186448 ENSG00000233509 ENSG00000232455 CXCR6 LRRC2 ENSG00000238013 CCDC12 IP6K2
WDR6 IMPDH2 AC137630.3 USP4 DAG1 APEH ENSG00000244730 RBM5 SEMA3B AC096920.1 ENSG00000273356 DCAF1 PCBP4 CACNA1D SELENOK ENSG00000289063 ARHGEF3 APPL1 HESX1 DNAH12 ENSG00000174840 AC092418.2 ARF4 ENSG00000272146 FAM107A
CFAP20DC-AS1 SNRPB2P1 CEP15 PTPRG-AS1 RN7SL863P CADPS PSMD6-AS1 PRICKLE2-AS3 PRICKLE2 MAGI1-AS1 ARL6IP5 AC104445.1 SAMMSON FOXP1 EIF4E3 LINC00877 LINC00870 LOC124909396 ENSG00000278934 MIR3923 GBE1 CHMP2B MIR4795 ENSG00000288780 RIOX2
GABRR3 ST3GAL6 ENSG00000239445 LNP1 ADGRG7 ZBTB11 ZBTB11-AS1 RPL24 ENSG00000244119 CEP97 ENSG00000241754 BBX MYH15 NECTIN3 ENSG00000240766 AC117509.1 ABHD10 TAGLN3 TMPRSS7 SLC9C1 CCDC80 LINC02044 BOC ATP6V1A NAA50
AC108693.2 QTRT2 CCDC191 ZBTB20 ZBTB20-AS4 AC026341.1 ENSG00000288896 RN7SL815P LINC00901 ENSG00000274732 ENSG00000242816 IGSF11-AS1 IGSF11 TEX55 B4GALT4-AS1 B4GALT4 TMEM39A PARLP1 GSK3B GSK3B-DT GPR156 FSTL1 NDUFB4 RABL3 GTF2E1
STXBP5L GOLGB1 ENSG00000288868 EAF2 IQCB1 CASR ENSG00000275348 KPNA1 LOC107984000 ADCY5 HACD2 ENSG00000239523 HEG1 ZNF148 ENSG00000289324 ENSG00000244300 COPG1 ATP2C1 UBA5 ACAD11 ENSG00000251011 CDV3 SRPRB AC080128.2 SLCO2A1
KY PCCB STAG1 STAG1-DT SLC35G2 AC096992.2 DZIP1L ARMC8 COPB2 COPB2-DT ZBTB38 RASA2 PLOD2 PLSCR5-AS1 CPB1 TM4SF1 TM4SF1-AS1 ENSG00000241143 SERP1 SELENOT LOC102724289 RAP2B AC117394.2 ENSG00000289885 LINC03109
DHX36 GPR149 SLC33A1 ENSG00000284952 LOC105374174 KCNAB1 AC091607.2 ENSG00000227709 TIPARP ENSG00000240875 LEKR1 LINC02029 LINC00881 ENSG00000289409 LINC00880 CCNL1 ENSG00000242536 IQCJ-SCHIP1 SERPINI2 ENSG00000206120 AC092954.1 MECOM TERC Telomerase-vert GPR160
AC073288.2 TNIK ENSG00000279673 FNDC3B TNFSF10 ENSG00000224611 NAALADL2 TBL1XR1 LINC00501 LINC00578 AC007953.1 LOC105374235 LINC01014 ENSG00000275163 KCNMB2 TTC14 TTC14-DT CCDC39-AS1 CCDC39 AC068308.1 AC125613.1 SOX2-OT B3GNT5 KLHL24 YEATS2
ABCC5-AS1 MAGEF1 LOC107986163 SENP2 LINC02052 ENSG00000197099 ENSG00000226652 ENSG00000280270 SST BCL6 ENSG00000289331 ENSG00000290021 TPRG1 ENSG00000234076 CCDC50 OPA1 EEF1A1P23 ENSG00000229155 LINC02026 ENSG00000214145 CPN2 ATP13A3 LINC01972 LINC01968 RNU6ATAC24P
RNU2-11P RNU7-18P DLG1 RUBCN DRC9 RPL35A ZNF718 ZNF876P ZNF141 ENSG00000248564 ENSG00000251535 AC079140.6 ABCA11P PIGG NEUID NSD2 AL121750.1 LINC01587 CRMP1 JAKMIP1 C4orf50 JAKMIP1-DT WFS1 TBC1D14 AC097382.3
AFAP1 ABLIM2 SH3TC1 SLC2A9-AS1 SLC2A9 WDR1 LINC02498 ENSG00000250634 LINC00504 CPEB2 CPEB2-DT PROM1 ENSG00000283219 FAM184B SMIM20 STIM2 STIM2-AS1 PCDH7 MTCYBP43 ENSG00000251438 ENSG00000288073 AC098680.2 ENSG00000251635 TLR6 TMEM156
KLB LIAS RPL9 AC108471.3 LINC02265 RNA5SP160 SLC30A9 LOC124900848 COMMD8 LOC107986277 RPL21P52 TXK LOC124900886 FRYL LRRC66 LNX1-AS2 LOC100506444 EXOC1 CRACD ENSG00000283156 ENSG00000290817 PAICS PPAT REST AC105390.1
LINC02380 LOC124900175 UGT2B11 ENAM-AS1 RUFY3 RNU6-784P AC009570.1 MOB1B ANKRD17 ANKRD17-DT ENSG00000249051 RN7SL218P CXCL2 ENSG00000289241 PARM1-AS1 AC096759.1 USO1 CXCL9 CCNG2 MRPL1 ENSG00000248926 LOC101928893 BMP2K PRKG2-AS1 RNU5A-2P
ENSG00000284516 HNRNPD ENSG00000272677 RPL7AP26 AC073840.1 NKX6-1 WDFY3-AS1 ARHGAP24 MAPK10 PTPN13 AFF1 C4orf36 NUDT9 ENSG00000251285 NAP1L5 MMRN1 CCSER1 BMPR1B RNU6-1059P AC096585.1 EIF4E ADH1B LAMTOR3 DDIT4L DDIT4L-AS1
ENSG00000248161 ENSG00000224207 BDH2 ENSG00000248740 CXXC4-AS1 CXXC4 AC004069.1 GSTCD TBCK AIMP1 SGMS2 OSTC AC004067.1 ELOVL6 LINC02945 ENSG00000243280 AP1AR ENSG00000260526 ZGRF1 LARP7 CAMK2D MIR577 SNHG8 SNORA24 SYNPO2
RNU6-948P EXOSC9 LOC124900774 SPRY1 LINC01091 ANKRD50 LARP1B LINC02615 LOC101927259 ENSG00000289243 ENSG00000280059 LOC105377438 NOCT ENSG00000261268 MGST2 CLGN RNF150 GAB1 EDNRA DCLK2 SH3D19 AC097375.4 RN7SL446P FBXW7 MIR4453HG
MIR4453 TMEM154 MND1 GUCY1A1 PDGFC GRIA2 ENSG00000287226 ETFDH C4orf46 NAF1 NPY1R APELA MIR578 AC079349.1 ANXA10 DDX60L ENSG00000198948 LINC01612 MIR4276 GLRA3 GPM6A-AS1 GPM6A SPCS3 SPCS3-AS1 ENSG00000289149
RN7SKP13 AC108142.1 AC079226.1 AC079766.1 WWC2 IRF2 CENPU ACSL1 ENSG00000286256 MIR4455 SLC25A4 AC108472.1 SORBS2 TLR3 CYP4V2 FLJ38576 ENSG00000248949 RNU1-76P ENSG00000249486 AC091965.4 MIR4458 LOC105374647 ENSG00000271980 CMBL ROPN1L
ENSG00000250600 DAP DAP-DT RPS23P5 DNAH5-AS1 DNAH5 LOC100422687 MIR4637 ANKH UQCRBP3 RETREG1-AS1 RPL36AP21 ENSG00000249927 CDH10 C5orf22 DROSHA MIR4279 ENSG00000250767 CAPSL CAPSL-DT SLC1A3 AC008957.2 EGFLAM-AS4 LIFR-AS1 MIR3650
ENSG00000250629 PLCXD3 GHR ENSG00000177738 ENSG00000251131 ENSG00000188850 NNT ENSG00000248092 AC008808.2 AC008808.1 LINC02106 ISL1 ISL1-DT LINC02118 RPS17P11 ENSG00000249069 HSPB3 IL6ST IL6ST-DT ANKRD55-AS1 AC008786.1 RNF180 RGS7BP ENSG00000269961 LOC124900212
LINC02997 PIK3R1 LOC124900198 ENSG00000249352 MIR4803 ENSG00000249293 NSA2 GFM2 ENSG00000289535 ANKDD1B AC008581.1 ZBED3-AS1 ARSB ENSG00000250330 JMY HOMER1 LOC124901013 MSH3 DHFR XRCC4 TMEM167A VCAN AC114928.1 MEF2C-AS1 ENSG00000288740
POLR3G MBLAC2 AC123595.1 LUCAT1 NR2F1 ARB2A ARB2A-DT AC025766.1 ARSK SKIC3 LINC01554 AC008592.4 ELL2 AC104123.1 PCSK1 CAST ST8SIA4 PAM RN7SKP122 LOC285638 ENSG00000271849 WDR36 AC008572.1 STARD4 STARD4-AS1
EPB41L4A-AS3 MCC ATG12 AP3S1 AC018752.1 SEMA6A-AS1 LOC107986375 DMXL1 ENSG00000249494 SNX24 AC016556.1 ZNF608 ADAMTS19 LYRM7 ENSG00000279370 FNIP1 ENSG00000273217 ENSG00000279584 LINC02863 GDF9 UQCRQ AFF4 AFF4-DT AC010307.3 RPS13P6
AC005355.1 SEC24A SLC25A48 TGFBI SMAD5-AS1 MIR874 ENSG00000120709 CDC25C CTNNA1 CTNNA1-AS1 ENSG00000280987 SNHG4 PAIP2 CXXC5 PSD2-AS1 ANKHD1 ANKHD1-DT ANKHD1-EIF4EBP3 APBB3 SLC35A4 MIR6831 VTRNA1-1 ENSG00000292256 ENSG00000288892 PCDHGC4
DIAPH1-AS1 PCDH1 ENSG00000287726 AC005740.4 ENSG00000254099 NDFIP1 ENSG00000231579 ENSG00000249881 ENSG00000250972 LARS1 PCYOX1L ENSG00000253618 CSNK1A1 ZNF300 G3BP1 ATOX1 LOC100652758 LINC01470 MFAP3 FAM114A2 LARP1 CNOT8 AC010476.2 ENSG00000254163 HAVCR1
ENSG00000249738 ADRA1B GABRA1 CCNG1 ENSG00000254186 AC010291.1 AC008662.1 LOC102546299 TENM2 AC091820.2 AC011389.2 ENSG00000288737 ATP6V0E1 CPEB4 AC139491.8 RN7SL684P ENSG00000279821 NHP2 ENSG00000289726 ENSG00000249412 WRNIP1 MIR4645 SERPINB6 NQO2 NQO2-AS1
ENSG00000270504 AL359643.2 AL031123.2 AL136361.1 AL158817.1 SSR1 RIOK1 CAGE1 ENSG00000219993 ENSG00000217746 BLOC1S5 BLOC1S5-TXNDC5 SLC35B3 ENSG00000285219 GFOD1 NOL7 ENSG00000261071 ENSG00000289953 KIF13A C6orf62 ENSG00000288851 H4C3 H2BC4 ENSG00000291336 H2AC6
H2BC5 ENSG00000289117 ENSG00000291338 H2BC6 H3C6 H2BC9 H3C7 H4C8 ENSG00000289447 VN1R12P ZNF204P AL021918.3 GPR89P H2BC15 H2AC15 H2BC17 H2AC17 ZKSCAN4 ENSG00000289467 ENSG00000290051 ZSCAN23 ENSG00000225173 POLR1H POLR1HASP ENSG00000278773
MDC1 TUBB DDX39B SNORD84 HSPA1B ENSG00000289829 SNORD48 SNHG32 RNF5 AGPAT1 BRD2 ENSG00000233183 SMIM29 SNRPC PPARD ENSG00000288747 MTCH1 ENSG00000204110 LOC100128655 KCNK16 TUBBP9 RNU6-250P ENSG00000237947 APOBEC2 NFYA
OARD1 TOMM6 USP49 ATP6V0CP3 BICRAL MRPL2 KLC4 PTK7 MAD2L1BP GTPBP2 SCIRT TMEM63B MRPL14 RCAN2 ENSG00000225730 CENPQ MMUT GLYATL3 DEFB113 LOC100505985 AL135908.1 CILK1 LINC01564 SACK1B DST
EEF1B2P5 SCAT8 EYS COL19A1 OGFRL1 RNA5SP209 AL132875.3 AL132875.2 AL359715.1 ENSG00000279022 AL359693.1 TPBG ENSG00000286875 PM20D2 PM20D2-AS1 MDN1 RN7SKP110 ENSG00000287789 ENSG00000289988 MAP3K7 EPHA7 ENSG00000289081 ASCC3 ENSG00000260000 ENSG00000287397
ENSG00000218173 RTN4IP1 QRSL1 MIR587 LINC02532 METTL24 DDO TRAF3IP2 FYN ENSG00000237234 LINC02541 LNCPOIR ENSG00000186743 NT5DC1 LOC124901385 RFX6 CEP85L ASF1A GJA1 PKIB LOC124901391 AL512283.3 RNF217 RNF217-AS1 NCOA7-AS1
MTCL3 ENSG00000255330 ENSG00000219284 TMEM244 AL583803.1 SMLR1 TAAR4P TAAR1 VNN3P SLC18B1 LOC128092253 SLC2A12 LINC03002 BCLAF1 LOC124901408 LOC124901409 AL135902.2 IFNGR1 NHSL1 ENSG00000220600 ABRACL LOC102723690 ENSG00000272446 TXLNB LINC01625
ENSG00000234147 AIG1 AL023581.1 PHACTR2 ENSG00000276680 PLAGL1 HYMAI RNA5SP222 ENSG00000289851 AL138916.2 LRP11 RAET1E-AS1 RAET1E ULBP1 RAET1L ULBP3 DCPH1 RMND1 CNKSR3 LOC101928868 TFB1M ARID1B SNX9 SERAC1 GTF2H5
TMEM181 AL627422.2 WTAP ENSG00000292246 MAP3K4 MAP3K4-AS1 PACRG-AS1 AL133538.1 AL590302.1 ENSG00000112541 LINC00602 RPS6KA2-IT1 RPS6KA2 AL606970.1 LINC00574 AL049612.1 AL596442.2 DLL1 PDGFA-DT DNAAF5 PRKAR1B GPR146 CHLSN TTYH3 GNA12
SDK1 SDK1-AS1 AC092428.1 ENSG00000244167 MIOS ENSG00000272894 RPA3 UMAD1 ENSG00000283549 ICA1 COXFA4 AC007029.1 THSD7A TMEM106B TAS2R2 AC011287.1 BZW2 SNORA63 LINC02889 MIR1302-6 HDAC9 ENSG00000223838 RPL21P75 MACC1-OT1 MACC1-AS1
ITGB8-AS1 RAPGEF5 SNORD65C IGF2BP3 AC003044.1 SUMO2P14 CYCS MIR148A AC010719.1 LINC02981 HIBADH AC004549.1 CPVL CHN2 ENSG00000227014 FKBP14 LINC01176 AQP1 ENSG00000235379 MIR1200 YAE1-DT YAE1 ENSG00000233225 INHBA ENSG00000289403
GLI3 ENSG00000290065 URGCP URGCP-MRPS24 GCK NPC1L1 MIR4657 CCM2 AC073325.1 AC004870.2 ZPBP ENSG00000287521 DDC-AS1 DDC GRB10 LINC01445 VOPP1 ENSG00000230191 ZNF727 ENSG00000285544 AUTS2 MLXIPL GTF2IRD1 POR ENSG00000280388
ENSG00000290729 HSPB1 ENSG00000289059 CCDC146-AS1 GSAP ENSG00000273341 PTPN12 TMEM60 RPL13AP17 MAGI2-AS2 AC074024.1 MAGI2-AS3 GNAI1 AC003988.1 EIF4EP4 PCLO SOCS5P1 TMEM243 AC002064.1 CLDN12 ENSG00000273299 CDK14 AC002458.1 ANKIB1 GATAD1
TMBIM7P SAMD9 HEPACAM2 ENSG00000231170 MIR591 BRI3 CYP3A5 ZKSCAN1 ZNF3 MBLAC1 AC073842.2 AC073842.1 UFSP1 ALKBH4 LRWD1 MIR5090 PMPCB PSMC2 ENSG00000235354 SRPK2 ENSG00000242154 CDHR3 AC005050.3 PNPLA8 LRRN3
IFRD1 LOC128031837 ENSG00000288640 SMIM30 ENSG00000289630 ENSG00000270997 MIR3666 LINC01392 CAV2-DT ENSG00000004866 ENSG00000275359 ENSG00000277583 ST7-OT4 ST7-AS1 ENSG00000273571 ENSG00000273596 ENSG00000288635 ST7-AS2 ENSG00000227532 ANKRD7 ENSG00000225795 AC000372.1 LOC101928357 ENSG00000292309 RBM28
RNU7-27P HILPDA HILPDA-AS1 ENSG00000273184 CPA2 CPA1 COPG2 LINC00513 LINC-PINT AKR1B1 CALD1 NUP205 AC015987.1 CREB3L2-AS1 LUC7L2 FMC1 FMC1-LUC7L2 TBXAS1 KDM7A KDM7A-DT AC005692.2 KRABD3 ABCB8 AC010973.1 GBX1
ENSG00000241456 PRKAG2 ENSG00000214106 PAXIP1 PAXIP1-DT LOC105375587 LOC389602 DNAJB6 MIR153-2 ENSG00000288985 ANGPT2 AGPAT5 ENSG00000249898 ENSG00000289622 ENSG00000248538 FAM167A-AS1 GATA4 LONRF1 DLC1 AC011586.1 ENSG00000253496 SLC7A2-IT1 SLC7A2 AC027117.1 FGL1
PCM1 ENSG00000253335 CSGALNACT1-AS1 CHILL1 CHMP7 LOXL2-AS1 STC1 ENSG00000251203 DPYSL2 CLU MIR6843 ENSG00000253290 ENSG00000253615 AC021678.2 FBXO16 INTS9 HMBOX1 AC084262.1 LINC00589 AC131254.2 MBOAT4 DCTN6 DCTN6-DT SMIM18 GSR
NRG1-IT3 TTI2 SNORD13 DUSP26 LOC124902062 LINC01605 AC124067.4 ERLIN2 LOC102723701 ENSG00000233170 RAB11FIP1 BAG4 LSM1 LETM2 LINC03042 TCIM ENSG00000289853 ZMAT4 ANK1 AC027702.1 ENSG00000289603 SLC20A2 AC090739.1 AC103843.1 SPIDR
MCM4 PRKDC ENSG00000286878 SNTG1 ENSG00000289095 ST18-AS3 AC022034.3 RNU6ATAC32P ENSG00000287301 AC104051.1 LINC03133 ENSG00000251396 AC068389.2 AC022182.1 ASPH AC018953.2 AC084082.1 VCPIP1 C8orf44-SGK3 SGK3 PPP1R42 RNY3P14 ENSG00000250979 LOC101926908 ENSG00000253784
DSTNP3 LY96 RNU6-1300P GDAP1 AC068700.1 LOC101927040 TPD52 ENSG00000276418 LOC105375924 ENSG00000253677 FABP12 SLC10A5 SNX16 LINC02235 ENSG00000248231 TMEM64 NECAB1 SLC26A7 RUNX1T1 TRIQK CIBAR1-DT RBM12B-AS1 PDP1 ENSG00000275386 CDH17
NDUFAF6 CFAP418 CFAP418-AS1 LAPTM4B ERICH5 NIPAL2 YWHAZ ZNNT1 LOC100419977 NACA4P UBR5 KLF10 MIR3151 OXR1 EIF3E EMC2 SYBU TRPS1 EIF3H UTP23 AC027419.2 CYCSP23 ENPP2 DEPTOR ENSG00000245330
LOC124902013 FER1L6-AS1 AC100871.2 TYW2 RNF139 RNF139-DT AC090198.1 NDUFB9 TATDN1 MTSS1 RN7SL329P LINC02964 LINC00861 ENSG00000253438 ENSG00000253543 CASC8 ENSG00000254255 LOC101927822 ZFAT MIR30B AC083843.2 ENSG00000289405 AC107375.1 ENSG00000280326 PTK2
SLC45A4 LY6S-AS1 KANK1 LOC124902108 DMRT2 SMARCA2 PUM3 ENSG00000289552 AL137071.1 CDC37L1 CDC37L1-DT PLGRKT BRD10 MIR4665 ENSG00000289185 ENSG00000288876 NFIB-AS1 CER1 TTC39B SAXO1 RRAGA RPS6 FOCAD FOCAD-AS1 IFNA20P
TUBB8P1 CDKN2B DMRTA1 LINC01239 PLAA ENSG00000287551 LINGO2 AL162388.2 DNAJA1 APTX NFX1 AQP3 NOL6 TRBV20OR9-2 TRBV29OR9-2 UBAP2 DNAI1 FAM219A IL11RA ENSG00000288583 DNAJB5 DNAJB5-DT UNC13B GNE RNU4-53P
ZBTB5 TJP2 CFAP95 CFAP95-DT TRPM3 ENSG00000289163 LINC01474 AL451127.2 TRPM6 ENSG00000278040 CARNMT1 NMRK1 OSTF1 PCSK5 RNU6-1303P PSAT1 TLE1 TLE1-DT AL353774.1 FRMD3-AS1 UBQLN1-AS1 SLC28A3-AS1 SLC28A3 ISCA1 TUT7
RNU2-36P GADD45G LOC101927847 DIRAS2 ENSG00000229694 LOC105379829 ENSG00000289123 NFIL3 ENSG00000290644 IARS1 SNORA84 MIR3651 PTPDC1 MIR6081 PTCH1 CDC14B AL589843.1 CTSV PTCSC2 CORO2A AL359710.1 NR4A3 MSANTD3 ENSG00000270332 TMEM38B
ENSG00000234323 ZNF462 AL807761.3 FRRS1L PTPN3 PALM2AKAP2 SHOC1 RNU6-1013P RN7SL430P ZFP37 RGS3 TNFSF15 AL691420.1 PHF19 DAB2IP PDCL RC3H2 ZBTB26 MIR181A2HG ENSG00000236643 NR6A1 ENSG00000232630 ANGPTL2 SH2D3C FPGS
AL360268.1 TBC1D13 SPOUT1 ENSG00000179082 ENSG00000234789 AL157938.2 PRRT1B MED27 SURF6 BRD3 MRPS2 PIERCE1 SNHG7 SNORA17A SNORA17B ENSG00000281808 SAPCD2 TUBB4B MT-TF MT-RNR1 MT-TT MT-TP STS HMGN1P33 AC003666.1
RN7SKP290 TCEANC AC003035.2 GEMIN8 MOSPD2 FANCB ASB11 PIGA SCML1 PHEX RNU6-266P GK TAB3 AL592156.2 DYNLT3 H2AL3 RNU7-7P LINC03053 ENSG00000289570 BCOR ENSG00000288856 CASK RN7SL144P KDM6A ENSG00000270069
KRABD4 ZNF674-AS1 ZNF674 RGN MIR4769 ELK1 UXT UXT-AS1 ZNF630 AC244636.3 FTSJ1 WDR13 GRIPAP1 TFE3 CCDC120 GPKOW HUWE1 TSR2 VCF2 UBQLN2 LINC00269 DLG3-AS1 GJB1 NONO CITED1
MIR421 MIR374B MIR374C MIR374A MIR545 FTX UPRT ABCB7 ENSG00000215105 MAGT1 COX7B PGK1 TENT5D CHMP1B2P SH3BGRL HMGN5 HDX ZNF711 SATL1 ENSG00000271157 AL022151.1 RN7SKP194 DIAPH2 BTK RPL36A
RPL36A-HNRNPH2 GLA HNRNPH2 TCEAL8 AL021308.1 MORC4 NUP62CL PRPS1 GUCY2F NXT2 ENSG00000289870 PAK3 RNA5SP512 ALG13 LRCH2 IL13RA1 UBE2A CUL4B MCTS1 RNU7-69P ENSG00000225689 RTL8B INTS6L INTS6L-AS1 SLC9A6
FHL1 TMEM185A ABCD1 MECP2 RAB39B SPRY3 TMLHE

Transcription factor: PDX1 (pancreatic and duodenal homeobox 1)
